# IGF1R (insulin like growth factor 1 receptor)

Organism: Homo sapiens
Source: KEA3, mentha library
Content: binding partners from mentha

Interacting proteins (92):
AMY2A, APP, ARHGEF12, ARRB1, ARRB2, BAP1, CAMP, CBL, CRK, CRKL, CSK, CTNNB1, CYP17A1, DUSP10, DUSP14, DUSP15, DUSP18, DUSP19, DUSP21, DUSP26, DUSP29, EEA1, EGFR, EHD1, ERBB2,
ESR1, FBXO6, FDPS, FFAR2, GNAI1, GRB10, GRB14, HOXC6, HSP90AA1, HSP90AB1, IGF1, IGF1R, IGFBP3, IL13RA2, IRS1, IRS2, JAK1, KCNIP3, KLK5, LEF1, LYPD3, LYZL2, MDM2, MPZL2, MTA3,
NAT2, NEDD4, NTRK1, PIK3R1, PIK3R2, PIK3R3, PPM1A, PPM1F, PTK2, PTPN1, PTPN12, PTPN6, PTPN7, PTPRR, PXN, RACK1, RASA1, RPL11, RUVBL1, SH2B1, SHC1, SLAMF1, SLC23A3, SNAP29, SOCS1,
SOCS2, SOCS3, SSH1, STAT3, STYX, SYVN1, TAGLN, THRSP, TP53, TRIM25, UNC5CL, VAV3, VPS45, YWHAB, YWHAE, YWHAG, YWHAZ
